# PMC5974201-Data Sheet 1.XLS-Young Vs Ageing Down-Node1

Organism: Homo sapiens
Source: Enrichr library Rummagene signatures
Set type: gene sets mined from supplementary tables of open-access papers
Resource: https://rummagene.com/

Labelled down (321):
ACSS2, ADCY2, ADORA1, ADRA2C, AGRN, AKAP9, AKT1, ALDOA, ALG3, ANLN, APLP1, APP, AR, ARAF, ARL3, ARL6IP5, ASAH1, ATF2, ATF4, ATG2B, ATN1, ATP5F1A, ATP5F1C, ATP6V0D1, ATXN1,
BCL2L1, BMPR2, BRCA1, BTLA, BTRC, BUB3, CALM1, CALR, CAMK2B, CAMK2G, CCDC85B, CCHCR1, CCND1, CCR7, CDC42, CDC73, CDIPT, CDK4, CDS2, CEBPE, CHD8, CHD9, CKAP5, CNR1, COL12A1,
COMT, COPS2, COPS4, COPS5, COPS6, COX6C, CRBN, CRH, CRHBP, CRHR1, CRHR2, CRK, CRKL, CSNK2A1, CSNK2A3, CSNK2B, CTBP1, CTCF, CTNNB1, CWC27, CX3CR1, DAG1, DAZAP2, DCTN2, DDIT3,
DGAT1, DLG3, DNM1, DNMT1, DRAP1, DVL1, DVL1P1, DYNLL1, E2F1, E2F4, EBF1, EDF1, EGFR, EGR1, EIF3I, ELOC, ENTPD6, EP300, EPB41L3, EPHA4, ESR1, EXOSC10, FAM171A1, FCRL3, FCRL5,
FGFR2, FGFR4, FHL2, FKBP1A, FKBP1C, FMOD, FN1, FOXO3, FUT8, GATA2, GLI2, GNAI1, GNAO1, GOT1, GPI, GRB2, GSTP1, GSTZ1, GTF2F1, GZF1, H2AX, HDAC2, HDAC3, HDAC5, HMMR,
HNF4A, HRAS, HSP90AA1, HSP90AA4P, HSP90AB1, HSP90AB3P, HTT, ID2, IDH3B, IGF1, IL13, ILK, INSR, INTS10, ITGAV, ITPA, ITPKA, JAK2, JUND, KAT5, KCNQ5, KHDRBS1, LINC02210-CRHR1, LIPA, LNX1,
MAP1LC3B, MAP1LC3B2, MAP3K7, MAPK1, MAPK6, MAPK8, MAPK8IP1, MAPK9, MBP, MCRS1, MDM2, MED23, MIF, MMP1, MMP7, MMP9, MX1, MX2, MXI1, MYO5A, NCOR1, NEDD8, NFKB1, NFYB, NGF,
NIF3L1, NPY, NR2C2, NR3C1, NRF1, NRIP1, NTRK2, OPRM1, PAFAH1B1, PAK4, PARP1, PAX5, PBX3, PCNA, PDGFRA, PEA15, PFKM, PI4KA, PIK3R1, PLAT, PLCB1, PLCB3, PLG, POLR2I, POLR2L,
PPARGC1A, PPP1CB, PPP2CA, PPP3CA, PPP3R1, PRKAA2, PRKACA, PRKAR1A, PRKAR2A, PRKCI, PRKCZ, PRMT1, PRNP, PSEN1, PSMA1, PSMC1, PSME1, PTGDS, PTN, PTPN11, PTPN12, PUF60, RAB3A, RAB3B, RAC1,
RAD21, RALA, RBBP4, REST, RET, RFX5, RGS3, RGS4, RHOA, RIPK2, RIT2, RPS6KA2, RPS6KA5, RPS6KB1, RPS6KB2, RUVBL2, SDC1, SETDB1, SGTA, SH2B2, SIN3A, SMAD2, SMAD4, SMAD7, SMPD1,
SNAP25, SNAPC5, SNCA, SNTA1, SP1, SRC, SREBF2, SRF, SRRM1, SRRM2, SS18L1, SST, STAT1, STAT2, STAT6, STRN, STX1A, SYN1, SYNJ1, SYT1, TAF1, TAF1L, TBK1, TBP, TBXA2R,
TCEA2, TCF12, TGFB3, TNK2, TOLLIP, TRADD, TRAF2, TRAF6, TRIM23, TRIM28, TRPC3, TSG101, TTN, TUBB, TUBB3, TUBGCP4, TYK2, UBA52, UBB, UBC, UBE2D2, UBE2I, UCHL5, UCP2, UGT8,
USF2, USP13, USP32, USP6, VAMP3, VCP, VDAC1, VLDLR, VPS25, VRK3, XRCC6, YES1, YWHAB, YWHAG, YWHAQ, YWHAZ, YY1, ZNF143, ZNF638, ZW10, ZWINT

Study: PMC5974201
